ribosomal protein import into nucleus
Homo sapiens, miEAA, miRPathDB GO Biological process mature

microRNAs (4):
hsa-miR-1296-5p hsa-miR-181b-5p hsa-miR-222-3p hsa-miR-92a-3p
